Organism: Homo sapiens
Source: DGIdb

Targets (5):
- PTGER3 (prostaglandin E receptor 3): agonist; GuideToPharmacology
- PTGFR (prostaglandin F receptor): agonist; GuideToPharmacology
- PTGER1 (prostaglandin E receptor 1): agonist; GuideToPharmacology
- PTGDR (prostaglandin D2 receptor): agonist; GuideToPharmacology
- TBXA2R (thromboxane A2 receptor): agonist; GuideToPharmacology

Compound: CLOPROSTENOL
